PMC7139621 F1
Homo sapiens, Enrichr library PFOCR Pathways 2023

Study: PMC7139621
Set type: genes read from a pathway figure of a published paper
Resource: https://pfocr.wikipathways.org/

Genes (9):
CDK4, CDK6, FRS2, GRB2, JUN, MAK, MTOR, MYC, PTX3
